Organism: Homo sapiens
Source: Harmonizome dataset GO Molecular Function Annotations 2015
Set type: molecular function

Genes (13):
- CHM (CHM Rab escort protein)
- COQ2 (coenzyme Q2, polyprenyltransferase)
- CHML (CHM like Rab escort protein)
- PTAR1 (protein prenyltransferase alpha subunit repeat containing 1)
- FNTA (farnesyltransferase, CAAX box, subunit alpha)
- RABGGTB (Rab geranylgeranyltransferase subunit beta)
- FDFT1 (farnesyl-diphosphate farnesyltransferase 1)
- GGPS1 (geranylgeranyl diphosphate synthase 1)
- RABGGTA (Rab geranylgeranyltransferase subunit alpha)
- PGGT1B (protein geranylgeranyltransferase type I subunit beta)
- FDPS (farnesyl diphosphate synthase)
- COX10 (cytochrome c oxidase assembly factor heme A:farnesyltransferase COX10)
- UBIAD1 (UbiA prenyltransferase domain containing 1)

Gene set: prenyltransferase activity
Catalysis of the transfer of a prenyl group from one compound (donor) to another (acceptor). (Gene Ontology, GO_0004659)
Link: http://amigo.geneontology.org/amigo/term/GO:0004659
